# Inflammatory Bowel Diseases

Organism: Homo sapiens
Source: DisGeNET, all sources
Class: Disease or Syndrome

Score 0.3 or more (38):
IL10, TNF, TNFSF15, ATG16L1, NOD2, CARD9, IL23R, IRGM, INAVA, IL18RAP, XIAP, ICAM1, IL6, IL10RA, PLCG2, PTGS2, STAT3, TGFB1, PTPN22, MUC19, APC, IL10RB, IL2RA, SLC11A1, MAGI2,
DEFA5, ITGA4, SFRP2, RASSF1, ITGAL, SFRP1, VNN1, APC2, HPS1, IL2, ITGB8, CUL2, SLAMF8

Score 0.1 to 0.3 (227):
XBP1 MUC2 NOS2 ESR2 RUNX3 CD40LG NFIL3 F5 HLA-B HLA-DRB1 IGF2 KLKB1 PTPN2 SLC22A4 SLC6A14 MST1 NUDT15 CCL20 STAT4 IL27 PRDM1 FUT2 HLA-DQA1 TYK2 TNFRSF6B
IL18R1 LRRK2 FCGR2A NR5A2 GPR35 SMAD3 GPR65 TRAF3IP2 ITLN1 SLC22A23 CREM PRKCB ZMIZ1 LACC1 IFNG-AS1 ADCY3 ADCY7 MAP3K8 GPR183 CELSR3 ETS1 IFNGR2 NFATC1 SHC1 BSN
IL33R CD226 SP140 TET2 BANK1 FERMT1 TMBIM1 ERAP2 CRTC3 FTO PYGO2 CDYL2 SNX20 ALB ARSA CAMK2A CCND3 CD6 CD14 CD28 CCR5 CRP CTLA4 DAP DNMT3B
EPHB4 PTK2B FEN1 FOSL2 GALC GCKR GNA12 GPR18 HGFAC HLA-DQA2 HMGB1 IBD2 IFNG IL1A IL1B IL1RN IL4 CXCL8 IL9 IL12B IL17A IL18 IRF6 ITPA LCN2
LPP SMAD7 MEFV MTHFR MYO9B NFKB1 NOTCH1 ABCB1 PLA2G4A PLAU PPARG RIT1 BRD2 S100A12 ATXN2 SLC22A5 TG TIMP1 TLR2 TLR4 TP53 TPMT UBE2L3 VDR DAP3
GATD3 SYN3 CUL1 KSR1 NR1I2 SKAP2 OSMR DLG5 LPXN FADS2 LITAF PHACTR2 TM9SF4 SH2B3 SCAMP3 GLYAT NOD1 RGS14 CIT CDC37 ATXN2L PARK7 SBNO2 TAB2 TBC1D9
SPDEF PNKD SH2B1 ACAD8 FOXP1 IL37 DELEC1 IL22 IMPG2 IBD5 FOXP3 TUBD1 IL23A HDAC7 SUFU TREM1 CDKAL1 INTS11 LRRC8D CDC42SE2 ERGIC1 SLAIN2 IL21 BACH2 THADA
IFIH1 ANKRD55 SEMA6D CPEB4 NDFIP1 DUSP16 TSPAN14 BLTP1 MAML2 ZGPAT IL33 PLXNA4 ZNF300 NLRP3 RMI2 ZNF831 GALM ZNF300P1 CCDC26 LINC01620 HORMAD2 PUS10 AMZ1 DENND1B FAM171B
SLC39A11 IPMK BTBD8 UBAC2 DUSP29 C17orf67 PSMG4 GRID2IP EEF1AKMT2 C1orf141 TEX41 C10orf55 CARINH MIR3936HG TRAF3IP2-AS1 LINC00598 LINC00484 SPMIP7 RPSAP35 BOK-AS1 RTEL1-TNFRSF6B PITX1-AS1 CRTC3-AS1 LINC00824 LINC02745
TAB2-AS1 LINC02128

Score below 0.1, mostly text-mined (1312):
AHR, JAK2, MMP9, SLC15A1, TAC1, CLDN2, IBD3, TLR9, NKX2-3, MIR155, CSF2, DPP4, HIF1A, IL13, IL15, IRF5, MT-CO2, NOX1, DUOX2, HAMP, MIR21, F2, LEP, MPO, MAPK1,
CCL2, STAT6, TLR5, CXCR4, MADCAM1, HPGDS, MYDGF, IL17F, MICA, PSC, AGT, NR0B1, BPI, CYBB, GP2, NR3C1, GSTM1, IGF1, MBL2, MIF, MPZ, P2RX7, PMP22, S100A8, S100A9,
RIPK1, CARD8, IL17D, IMPACT, TTC7A, MIR146A, MTCO2P12, CAT, ENTPD1, CD40, LRBA, CCR6, ACE, DECR1, DEFB4A, FCGR3A, GH1, GSTT1, GUCY2C, HNF4A, IL7, CXCL10, KRAS, KRT8, RPSA,
MMP1, MUC1, MYLK, PSMD7, REG1A, SLC9A3, TACR1, TFF3, TP63, ARHGEF2, RABEPK, LANCL1, CCR9, EBNA1BP2, SIRT1, IBD6, MTFMT, ARMH1, MIR223, H3P28, NAT2, AGER, BCL2, CD68, DMBT1,
ESR1, EZH2, F2RL1, FCGR3B, FGF7, FOLH1, MTOR, HGF, HSPA4, IL11, IL16, LYZ, MLH1, MMP3, NFE2L2, OSM, PDCD1, PROC, PTGER4, RAC1, S100B, CCL11, CX3CL1, SOAT1, TCF4,
TLR3, TNFAIP6, VEGFA, VIP, WAS, TNFRSF25, ADIPOQ, EBI3, AGR2, FGL2, NLRP1, SETD2, IL25, REG4, SLCO6A1, GSTK1, NPSR1, CD24, DEFB4B, ACTB, AGA, CCND1, CASP1, CASP3, CD1D,
CD44, CEACAM5, CFTR, CHI3L1, CNR1, CNR2, CSF3, DEFB1, DMD, ATN1, DSG2, EGF, EGFR, GABPA, GBP1, GCG, GJB2, CXCR3, GPX1, GSTM2, HLA-DPB1, HMOX1, NR4A1, HSPD1, IFNA1,
IFNA13, IGFBP3, IL2RB, IL4R, IL6ST, CXCR2, INSRR, IRF4, ISG20, ITGAE, ITGAX, LGALS3, LTA, MMP2, MMP13, MUC5AC, GNE, TNFRSF11B, SERPINE1, PHB1, PI3, PLA2G1B, PON1, MAPK8, PTEN,
REN, RORC, CCL5, CXCL12, SELENOP, SFTPD, SOD1, ADAM17, TCF7L2, TIMP3, TLR1, TNFRSF1A, TRAF6, VIPR1, BEST1, XDH, MBTPS1, TNFSF14, IL32, NR1I3, TLR6, IL24, MAST3, PANX1, CD274,
IL19, CUZD1, ERAP1, IL26, LANCL2, BTNL2, MUC13, AICDA, TRPV4, NLRX1, G6PC3, EGLN2, RBM45, DOCK11, MIR31, CDKN2B-AS1, RAB4B-EGLN2, LINC-ROR, LINC02605, ACACA, ACP1, ADA, ADORA2B, ADORA3, AKT1,
ALOX15, ALPI, BIRC3, APOA4, AQP6, ATF3, BCL3, BDNF, BMI1, CAMP, CASP8, CASP9, CCK, MS4A1, CDC42, CDKN2A, CDX2, CHGA, CMA1, CRH, MAPK14, CSF1, CCN2, CX3CR1, CYP2D6,
CYP3A4, DNTT, SLC26A3, DUSP1, EDN1, ELANE, EPAS1, F2R, F3, FHIT, FN1, FPR2, GAST, GAPDH, GC, GDNF, GEM, CBLIF, GJA1, GLB1, GLI1, GPR3, FFAR2, GPX2, HLA-C,
HP, HSD11B1, HSD11B2, HSPA1A, HSPA1B, HSP90AA1, IRF8, IDH1, IFNGR1, IL1R1, IL6R, IL13RA2, IDO1, INPP5D, ITGAM, JAK3, KIR2DS1, KIR3DL1, KIF22, LGALS9, MEP1A, MICB, MMP7, MMP14, MOG,
MUC4, MUC6, MYD88, CEACAM6, NCF4, NGF, NOS3, SLC11A2, PAEP, PAK1, REG3A, PRKN, PDE4A, PIM1, PIK3CD, PKM, PLG, POMC, PON2, PRKCA, PRTN3, PTGS1, PTPN11, RAC2, RAG2,
RARRES2, REG1B, RELA, RNASE3, S100A1, S100A4, SAA1, SCN10A, CCL25, CXCL11, CXCL5, SDC1, SELE, SELL, SGK1, SPP1, ST14, STAT1, STATH, SYT1, TRBV20OR9-2, TFF1, TFRC, TIMP2, TNFAIP3,
TNFRSF1B, HSP90B1, VCAM1, VDAC1, VEGFC, EZR, VWF, FZD4, ULK1, IKBKG, TCAP, TNFSF11, ADAM15, RIPK2, IL36R, HDAC3, SPHK1, CLDN1, SLC16A4, SLC16A3, MSC, LONP1, ABCG2, AIM2, ARHGEF6,
TBPL1, CLOCK, SLC23A1, TANK, NAMPT, CCL26, UBD, CXCR6, TNFSF13B, LILRB1, IMMT, RIPK3, KLRK1, ACSBG1, SATB2, LPAR3, SMUG1, IL17C, SGSM3, TBX21, CD207, HSPA14, TLR8, SLC52A1, FBXW7,
RETN, LGR6, IGAN1, GAS5, CLEC7A, GORASP1, WNK1, MMP28, MUL1, RHBDF2, IL38, EGLN3, PRRT2, IL22RA2, MRGPRX3, MRGPRX4, GPR151, HT, GPBAR1, CBLL2, OXER1, GPRC6A, MRGPRX1, NEAT1, CELIAC2,
LINC01193, MIR122, MIR126, MIR132, MIR150, MIR15A, MIR19B1, MIR200B, MIR224, VN1R17P, GPR166P, MIR135B, MIR375, PELATON, KLRC4-KLRK1, PERCC1, NAT1, AOC1, ACHE, ADCYAP1, ADM, AFP, AHSG, AIF1, ALCAM,
ALOX5, ALPP, ERGIC1, ANGPT2, ANXA1, ANXA2, AIRE, BIRC2, APOA1, AQP8, APOE, KLK3, FAS, AQP3, AQP5, AQP9, AREG, ARRB2, STS, ARSF, ASCL2, ATF4, AVP, TNFRSF17, BDKRB2,
CFB, BMP1, BMP2, BMP7, BRCA1, BRAF, BTG1, TSPO, C3, C4B, VPS51, CA2, SLC25A20, CAD, CALCA, CALCR, CALR, CAMK4, CAST, CASP7, CASR, CBFA2T3, CBR1, CBS, KYAT1,
CCNE1, CD3G, CD19, CD80, CD86, TNFRSF8, TNFSF8, CD36, CD38, CD47, CD59, CD70, CDH1, CDK9, CDKN1A, CDKN1B, CDKN2B, CES1, CGA, CHRNA5, CLCN5, CCR3, LTB4R, CMM, CNGA1,
COL1A1, KLF6, COX8A, CLDN4, CPOX, CPT1A, CRK, CRX, CRYAB, CSF1R, CSF2RA, CSF3R, VCAN, CTF1, CTNNB1, CTSG, CUX1, CYP27B1, CD55, DBH, DBP, DCC, DDX3X, DEFA6, DGUOK,
DLD, DMRT1, DNAH5, DNMT1, DRD2, TSC22D3, HBEGF, DVL1, ECM1, S1PR1, EEF1A1, EGR1, ELF1, ELK3, ELK4, CTTN, ENO1, SLC29A1, EPHB1, EPHB2, EPHX1, EPHX2, STX2, EPO, ERBB2,
ERBB4, ERF, ERN1, ESRRB, ETV5, ACSL1, FASN, FBN2, FCER2, FCGR1A, FCGR1BP, FCGRT, FCN1, FCN2, FER, FGB, FGF2, FGFR1, FGFR2, FOXO1, FOXO3, FLG, FLNB, FLT3LG, FTL,
ACKR1, GATA3, KAT2A, GDF1, GGT1, GHSR, GLI3, GLP1R, GNAI2, GNAO1, GPR4, GPER1, GPT, GRN, GTF2F1, GUCA2A, GUCA2B, GUSB, GZMB, GZMM, HADHA, HDAC2, HFE, HGD, HLA-A,
HLA-DOA, HLA-DPA1, HLA-DQB1, HLA-DQB2, HLA-DRA, HLA-DRB5, HLA-G, SLC29A2, HPRT1, ERAS, HSPA1L, HSPA2, HSPB1, HSPB2, TNC, IAPP, ICA1, ICAM3, IDH2, IDUA, IFI16, IFN1@, IFNAR1, IFNB1, IGF1R,
IGFBP4, IKBKB, IL3, IL5, CXCR1, IL12A, IL12RB1, IL15RA, IMPDH1, ING1, IREB2, IRF1, ITGA2B, ITGB1, ITGB2, ITGB3, ITIH1, ITIH2, ITIH3, JAK1, KCNN4, KCNQ2, KIR2DL2, KIR2DS5, KIR3DL2,
KIR3DS1, KLK1, KNG1, KRT1, KRT7, KRT18, L1CAM, LGALS1, LGALS2, LGALS3BP, LIF, LMNA, LPL, LTA4H, LTB, SH2D1A, SMAD4, SMAD5, MAN2A1, MCC, MDK, MGAT1, MGAT3, MGMT, CIITA,
CD99, MIP, MLN, FOXO4, MMP8, MMP10, MMP12, MMP19, MNAT1, MPG, MRC1, MSD, MT-CO1, MTR, NR4A2, MTX1, MUC3A, MUSK, MYC, MYH10, NCAM1, NCF2, NEDD8, NELL1, NFKBIA,
NOS1, NPY, NPR1, NPR3, NPY2R, NTRK1, NTS, NTSR1, ODC1, OPRM1, P2RX5, P4HB, PAFAH1B1, PAPPA, PC, PCBD1, PDC, PDGFB, PDYN, PDZK1, PECAM1, PEPD, PF4, CFP, PGA5,
PGGT1B, SLC25A3, SERPINE2, PIGA, PIK3C3, PIK3CA, PIK3CB, PIK3CG, PLAT, PLEK, PON3, POU2F1, PPARA, PPIA, PRF1, PRKAA1, PRKAA2, PRKAB1, MAPK3, EIF2AK2, PRNP, PSPN, HTRA1, PSAP, PSG5,
PSMA7, PSMD4, PSMD10, PTAFR, PTCH1, PTGDS, PTPRC, PTPRH, PTPRS, PTPRZ1, MOK, RAP1A, RAPSN, RBM3, REL, RNASE2, RNF5, RNU1-4, ROS1, RPLP0, RPLP2, S100A10, SAA2, SAA3P, CLEC11A,
CCL4, CCL7, CCL14, CCL15, CCL17, CCL22, SELP, SRSF1, SGCG, SHBG, SI, SLC2A3, SLC2A5, SLC3A2, SLC6A2, SLC6A4, SLC6A9, SLC7A2, SLC9A1, SLC9A2, SLC16A1, SLCO2A1, SLC22A1, SMS, SUMO3,
SUMO2, SNCA, SOD3, TRIM21, RO60, SST, ST2, STAT5A, STAT5B, SULT1E1, SYK, TACR2, TAL1, TBP, TCEA1, TCF21, TCOF1, PRDX2, TEK, TERF2, TERT, TFF2, TGFA, TGFB2, TGFBR2,
TIAL1, TJP1, TP73, TPH1, TRAF1, TRAF2, TRAF3, TRAF5, TST, TUFM, TNFSF4, TNFRSF4, TXK, TYROBP, TYRP1, UBC, UBE2I, UCP2, VCL, VIM, TRPV1, WARS1, WNT1, YWHAE, ZFP36,
ZNF133, LST1, AIMP2, CCDC6, FOSL1, GPR68, SLC7A5, CDR3, MIA, NRIP1, BAS, AXIN1, EOMES, PLA2G6, STK24, DHX16, PPM1D, HAT1, PIR, PIAS1, USO1, RNASET2, HYAL2, S1PR4, TNK1,
TNFRSF14, CES2, GMPS, SOCS2, CCN4, KAT2B, APLN, PER3, PER2, MTMR3, PHOX2B, HSPB3, PGLYRP1, NOL3, SOCS3, PSTPIP1, CLDN8, LATS1, MTA2, MAGI1, GPR55, S1PR2, CD163, SLIT2, NHERF1,
KIF3B, PLAA, COX5A, CD101, GRAP2, NTN1, GSTO1, EIF2AK3, ROCK2, PTGES, CXCL14, CCL4L2, PDIA4, SOCS5, HDAC4, ZEB2, ZBTB24, FCHSD2, WDR1, USP15, NR1H4, HDAC6, PDCD6IP, IL18BP, PTPRU,
ARPC2, LRPPRC, OPTN, ABI2, SLC25A15, POP7, ABCC4, IGSF6, TNIP1, TRIM22, NDRG1, RACK1, FST, NXF1, APPBP2, FBLN5, IPO8, OLFM4, SCGN, AHSA1, USP16, PDPN, POSTN, AVIL, CORIN,
CERS1, IQGAP2, HPSE, MALT1, EHD1, RAB32, SDS, LILRB4, ADAMTS13, EMILIN1, CD160, WDHD1, WBP4, WIF1, IRAK3, AKAP13, HPS5, PACSIN2, SCN11A, CBX3, ATF6, DKK1, KIF21B, MPRIP, ARL6IP1,
MLC1, FKBP15, TPSD1, SF3B1, SLC39A14, CABIN1, ZNF281, SEC14L2, PADI4, AMACR, LY96, PLA2G15, TMEFF2, TFIP11, CLDN15, PART1, SUMF2, RNF19A, CHMP2B, REXO2, POLDIP2, PHGDH, FGF20, IL36RN, RNU1-1,
DNAI1, SND1, B3GAT1, CPAMD8, IL36A, IL17B, VENTX, ADAMDEC1, RABGEF1, MCAT, TRIB2, MCTS1, C1GALT1C1, PYCARD, CLEC2D, UHRF1, USP25, SNX10, CERS2, MDFIC, PILRA, CD209, IL20, IBD4, IL21R,
F11R, SOST, EXOSC1, ADIPOR1, NT5C3A, TLR7, TNFRSF12A, CRNKL1, POP5, COMMD10, ISYNA1, SCLY, GDE1, KLF13, DUOX1, TBC1D24, TREM2, TERF2IP, TOLLIP, KRT20, SMOX, RNF186, EGLN1, UGT1A1, AFTPH,
MS4A12, MARCHF1, ANKZF1, PBRM1, QRSL1, BATF3, AMBRA1, ATF7IP, IFT122, SELENOS, USE1, GSDMB, DEFB103B, ACSS2, NSFL1C, PARD3, ASAH2, TRIM39, DUSP22, FAM20C, IBD7, RTN4, KIR2DL5A, SENP7, TAOK1,
MRTFA, PRX, ZNF410, MUC3B, CXCL16, SCAF1, PRM3, SLC25A19, PROK2, SLC28A3, SLC39A8, DIO3OS, DCLRE1C, FNDC4, BCL11B, NDRG4, RAPH1, UBE2Z, ATG9A, CARD14, STEAP4, MORC4, SNIP1, GSDMD, ELOVL7,
MINDY3, FLAD1, PPP1R2C, PNPLA3, NPL, SGPP1, MAP1LC3B, VMP1, ARHGAP24, BCL2L12, EIF2A, MAGT1, CARD11, TRIM63, ACCS, HAVCR2, RSPO3, SHANK3, MYLK2, TSLP, ATG16L2, NLRP12, MYLK3, GGTLC1, REEP6,
PGAP3, MUC16, ORMDL3, CAVIN3, SLC52A3, DBA2, TIRAP, MYSM1, FCRL3, LRG1, NXPE1, SLC15A4, ZPBP2, SGPP2, SCLT1, TAAR1, RNF183, ACTRT1, MUC17, NEK7, LAYN, OR2AG1, SLC2A14, NRG4, CDAN1,
ZFP90, CARMIL2, IL34, COMMD1, CCDC80, DAB2IP, AGR3, IFNLR1, IBD8, ASXL1, NLRP6, MLKL, TMEM201, TIGIT, SLC36A1, LTO1, FGD2, JAZF1, UNC5CL, TAC4, MAGI3, IFNL2, CCDC88B, PGP, GSDMA,
CXCL17, SLC9C1, KIF9-AS1, PPP1R42, HCAR2, CIBAR2, SLC6A19, STING1, RSPO2, DNAAF3, SPMIP8, IL31, CCL4L1, IL17REL, LINC01194, MIR106A, MIR10A, MIR124-1, MIR125A, MIR141, MIR142, MIR148A, MIR149, MIR18A, MIR185,
MIR192, MIR196A2, MIR204, MIR22, MIR29A, MIR301A, MIR320A, MIR34C, MIR7-1, MIR7-2, MIR7-3, DEFB103A, PIM3, MIR148B, MIR346, MIR374A, ERVK-7, MIR425, KIR2DL5B, MIR146B, MIR495, MIR505, NPS, SCART1, ERVK-8,
CRNDE, NCF1, SFTPA1, GGTLC5P, H3P37, MIR595, MUC5B, GGTLC3, GGT2P, CCR2, GGTLC4P, MIR665, C20orf181, IBD20, IBD15, IBD21, H3C9P, IBD27, MIR1246, MIR1260A, MIR3194, MIR4284, LRRC3C, CBR3-AS1, OCLN,
IBD11, FAM24B-CUZD1, ERVK-10, ERVK-9, ERVK-21, ERVK-18, ERVK-25, ERVK-24, LOC102724197, LOC102724560, ERVK-19, STIN2-VNTR

UMLS: C0021390
